NADH pyrophosphatase activity
Rattus norvegicus, Gene Ontology annotations

Catalysis of the reaction: NADH + H2O = AMP + NMNH + 2 H+.

Identifier: GO:0035529
Synonyms: NADH diphosphatase activity; NADH pyrophosphohydrolase activity
Parent terms: is a dinucleotide phosphatase activity
Aspect: molecular function
Evidence codes: IBA biological aspect of ancestor; IEA electronic annotation; ISO sequence orthology; ISS sequence or structural similarity

Genes annotated directly (6):
- Flad1 (flavin adenine dinucleotide synthetase 1): enables, ISS; IEA; ISO
- Nudt12 (nudix hydrolase 12): enables, IBA; IEA; ISO
- Nudt13 (nudix hydrolase 13): enables, IEA; ISO
- Nudt17 (nudix hydrolase 17): enables, IBA
- Nudt6 (nudix hydrolase 6): enables, ISS; IBA; IEA; ISO
- Selenoo (selenoprotein O): enables, ISO
